Organism: Danio rerio
Source: Alliance of Genome Resources curated wild-type expression
Aspect: zebrafish anatomy

Genes expressed here (23):
- cyp11a1.1 (cytochrome P450 family 11 subfamily A member 1, tandem duplicate 1): (Adult, RNA in situ) PMID:29486070
- cyp11a1.2 (cytochrome P450 family 11 subfamily A member 1, tandem duplicate 2): (Adult, RNA in situ) PMID:29486070
- cyp11c1 (cytochrome P450, family 11, subfamily C, polypeptide 1): (Adult, RNA in situ) PMID:29486070
- cyp17a1 (cytochrome P450 family 17 subfamily A member 1): (Adult, RNA in situ) PMID:29486070
- cyp17a2 (cytochrome P450, family 17, subfamily A, polypeptide 2): (Adult, RNA in situ) PMID:29486070
- cyp21a2 (cytochrome P450 family 21 subfamily A member 2): (Adult, RNA in situ) PMID:29486070
- dlx2a (distal-less homeobox 2a): (Adult, RNA in situ) PMID:32497078
- dlx5a (distal-less homeobox 5a): (Adult, RNA in situ) PMID:32497078
- dre-mir-153a (microRNA 153a): (Adult, RNA in situ) PMID:17711588
- fdx1 (ferredoxin 1): (Adult, RNA in situ) PMID:29486070
- fdx1b (ferredoxin 1b): (Adult, RNA in situ) PMID:29486070
- gad1b (glutamate decarboxylase 1b): (Adult, RNA in situ) PMID:19673006; (Adult, RNA in situ) PMID:29339520
- grm8a (glutamate metabotropic receptor 8a): (Adult, RNA in situ) PMID:35769333
- grm8b (glutamate metabotropic receptor 8b): (Adult, RNA in situ) PMID:35769333
- hsd3b1 (hydroxy-delta-5-steroid dehydrogenase, 3 beta- and steroid delta-isomerase 1): (Adult, RNA in situ) PMID:29486070
- hsd3b2 (hydroxy-delta-5-steroid dehydrogenase, 3 beta- and steroid delta-isomerase 2): (Adult, RNA in situ) PMID:29486070
- pcdh17 (protocadherin 17): (Adult, RNA in situ) PMID:25612302
- pcdh19 (protocadherin 19): (Adult, RNA in situ) PMID:25612302
- prom1a (prominin 1a): (Adult, RNA in situ) PMID:23723983
- slc2a3a (solute carrier family 2 member 3a): (Adult, RNA in situ) PMID:31507372
- sox2 (SRY-box transcription factor 2): (Adult, RNA in situ) PMID:25556858
- sub1a (SUB1 regulator of transcription a): (Adult, RNA in situ) PMID:25556858
- vax1 (ventral anterior homeobox 1): (Adult, RNA in situ) PMID:25556858

Structure: central nucleus of ventral telencephalon
Peripheral nucleus of the ventral telencephalon which is located immediately lateral to the dorsal nucleus of the ventral telencephalon. From Neuroanatomy of the Zebrafish Brain.
Identifier: ZFA:0001668
Synonyms: area ventralis telencephali, nucleus centralis
Parent terms: is a peripheral nucleus of ventral telencephalon
